# fatty acid derivative metabolic process

Organism: Bos taurus
Source: Gene Ontology annotations
Aspect: biological process
Evidence codes: IEA electronic annotation

The chemical reactions and pathways involving fatty acid derivative.

Genes annotated directly (1):
- FAR1 (fatty acyl-CoA reductase 1): involved in, IEA

Further genes annotated to more specific terms (35):
MMUT ELOVL4 ALOX5 DLD ACSL3 HSD17B4 ELOVL5 PTGR1 NUDT19 ELOVL3 ALOX15B ALDH3A2 HMGCLL1 ADHFE1 DGAT1 PAM BCKDHA ELOVL6 ACAT1 OXCT1 DPEP1 GCDH HMGCL ABHD16A FAR2
DBT ALOX15 ACSL4 ELOVL7 DPEP2 HMGCS2 DGAT2 A0AAA9T4D8 FITM2 BCKDHB

Identifier: GO:1901568
Synonyms: fatty acid derivative metabolism
Parent terms: is a lipid metabolic process
Child terms with annotated genes: wax metabolic process (1); fatty-acyl-CoA metabolic process (21); leukotriene B4 metabolic process (1); fatty acid primary amide metabolic process (1); fatty acid derivative catabolic process (10); fatty acid derivative biosynthetic process (15); leukotriene A4 metabolic process (1); fatty alcohol metabolic process (1); lipoxin A4 metabolic process (3)
